GO term: receptor serine/threonine kinase binding
Species: Mus musculus
Database: Gene Ontology annotations
Description: Binding to a receptor that possesses protein serine/threonine kinase activity.
Identifier: GO:0033612
Parent terms: is a signaling receptor binding
Child terms with annotated genes: transmembrane receptor protein serine/threonine kinase binding (24)
Aspect: molecular function
Evidence codes: IEA electronic annotation; ISO sequence orthology; ISS sequence or structural similarity

Genes annotated directly (3):
- Bmp10 (bone morphogenetic protein 10): enables, ISS; IEA; ISO
- Cav1 (caveolin 1, caveolae protein): enables, ISO
- Pebp1 (phosphatidylethanolamine binding protein 1): enables, ISO

Genes annotated directly: enables, ISO; IEA (5):
Fadd, Gpr17, Mdm2, Oprd1, Oprk1

Further genes annotated to more specific terms (24):
Elapor2 Synj2bp Bmp7 Smurf1 Bmp6 Smad6 Cdh5 Magi2 Acvr1c Src Scube3 Smad7 Bmp2 Cripto Neo1 Bmp3 Bmp4 Fkbp1a Pycard Rspo2 Bmp5 Inhba Nodal Cfc1
